Organism: Homo sapiens
Source: ChEA3 tissue library, upper GI
Content: genes co-expressed with the factor in samples of this tissue

Co-expressed genes (300):
RP11-697H10.1, CTLA4, RP11-468H14.1, USP9YP12, RPL17P3, RP11-1109M24.7, Z83313.1, RP11-45P15.2, AC011742.5, RPL30P3, RPS3AP23, SNRPD2P1, ADAM7, AC005363.9, RP11-508N12.3, PPIAP13, RP11-466F5.9, COL9A1, RP11-759F5.1, NT5C3AP1, LL0XNC01-116E7.5, RPL31P52, RP11-163G10.4, B3GALNT1P1, CTC-209L16.1,
RP13-585F24.1, RP11-290L7.3, SHOX2, AC005019.2, C18orf63, ZNF682, SMCO1, OSGEPL1, CTD-2542C24.2, RPL7P6, NDC80, RP11-452N17.1, ALG6, RPL31P28, RPL8P2, BET1, EEF1B2P4, PHETA2, RPL14P3, CATSPER3, ZNF684, USP9YP30, TTYH2, RPSAP10, NDUFA5P11,
CLEC2L, YPEL1, PCDHB15, CREB5, SLC47A2, TTC33, AC016577.1, PDGFD, CCNB1IP1, POTEE, ZNF492, TNRC18P3, MYO16, TENT5A, ANGPTL2, H3P12, RP11-3K24.1, RPS4XP7, RP11-84O12.2, FRMPD4, TSLIG2, RP11-330L19.2, UGDH, RP11-175P13.3, TMPRSS15,
RPL7AP33, MSH3, PBX1, NPM1P25, RPL21P127, RP11-566K19.12, LOX, MTND6P19, RP11-111H13.1, UBBP1, COL21A1, ANOS1, RP11-89K11.1, C17orf67, DMAC2, FBXO43, GNA14, SFMBT1, USP13, RP11-6K23.1, RP11-385D13.1, F2RL2, PHTF2, GNB3, IL40,
MOXD1, RP11-144L1.8, XTBD1, ZNF787, SEPTIN12, CTC-512J14.1, TMEM26, YRDC, LAMA4, NLGN4X, ATG4C, RP4-800M22.1, SON, RP11-91I11.1, TOMM22P5, MCHR2, MEGF9, ARHGAP31, CSPG4P12, SMARCE1P2, RP11-1267H10.2, PYCR1, PTPRD, AGMO, RPS2P48,
STX8, BTBD3, CTD-2086L14.1, MAGED2, MIS18BP1, HNRNPDL, CTD-2554C21.2, CCNB3, AC006386.1, AC012005.1, ZNF469, HPF1, LOXL2, ACTR3BP2, PES1P2, RP11-927P21.5, RAMACL, KAT8, SKIL, IGF2BP3, POU6F2, HNRNPA1, RPL5P28, RTF1, UBE2S,
COX19, ADAM29, ZNF385D, ZNF34, DNHD1, CCNT2, RPSAP49, CNPY3, NSUN4, AC243687.1, RPL21P75, PIAS4, MPC1, RP11-423E7.1, SCAF8, FAM43B, MTND4P15, MOSPD1, ARL14EP, RABL3, RPL21P122, TERF1, RPSAP26, PIEZO2, MRGPRX2,
CTAGE7P, ZNF182, GPC6, NLGN1, C22orf31, FGFBP3, RP3-334F4.2, MRGPRX1, RP11-705C15.2, FZD1, TRA2B, NTF3, C6orf89, RP11-340I6.4, SGO1P2, TUBB4AP1, EEF1A1P17, RP11-71H17.1, PHLDB3, SUMO1P1, THAP12, P3H4, RP11-216N21.2, RPL23AP3, MEMO1P3,
RP11-255M6.1, ZNF451, CTD-2036J7.1, SCAF11, BRD8, RPL21P136, RPS3AP5, RP11-240B13.2, GTF2IP11, FANCC, DLC1, HMGN1, SGO1, PPP1R21, COL1A2, RP11-476B13.2, VEGFD, JUND, MRTO4, EDNRA, LRTM3, FSAF1, PRRC1, NDUFA1, RP11-407P2.1,
PRDM7, CDK19, MCTS1, SLC2A5, NEK1, RP11-348H3.5, EPS8, SS18L2, TREML4, RP11-301G23.1, CTD-2290C23.2, HYDIN2, COL3A1, SMCO4, CYP1A2, SYCP2, PRKXP1, KCTD17, FAHD2B, AC006445.7, C1orf122, PAQR9, EED, RP1-138B7.4, AC010886.2,
LRRC37A16P, GNG12, KIF18A, RPL26P35, OSCAR, EEF1A1P8, EEF1A1P19, RPSAP27, CWC22, PUS3, CASK, GPC3, MRPL16, HORMAD1, SEPTIN3, ARL6IP1, KDELR2, MTND2P11, HOXB7, CREB3L1, PXYLP1, LLPAC-136A2.1, SLITRK3, GS1-184P14.2, NKTR,
CENPF, RP11-504P24.5, PDCL3P6, LGI3, RPL7P47, RPL12P12, MXD3, TRIM68, SOSTDC1, RP11-395M19.1, KIF15, KLF2P4, AC011043.1, NANS, NEO1, SMC4, RFC3, RALGPS2, RGS2, FUNDC2, RPL5P27, TMEM237, ZNF701, SERPINA12, ZNF37BP

Transcription factor: GPBP1 (GC-rich promoter binding protein 1)
